microRNA set: monocyte chemotaxis (GO:0002548)
Species: Homo sapiens
Database: miEAA, GO Annotations indirect mature

microRNAs (405):
hsa-let-7c-5p, hsa-let-7a-5p, hsa-miR-302e, hsa-miR-6764-5p, hsa-miR-548x-3p, hsa-miR-6853-5p, hsa-miR-5698, hsa-miR-6739-5p, hsa-miR-19b-3p, hsa-miR-3689a-3p, hsa-miR-3689d, hsa-miR-6870-5p, hsa-miR-592, hsa-miR-4473, hsa-miR-548aw, hsa-miR-200c-3p, hsa-miR-3929, hsa-miR-3913-5p, hsa-let-7f-5p, hsa-miR-125b-5p, hsa-miR-1184, hsa-miR-186-3p, hsa-miR-4768-5p, hsa-miR-7156-3p, hsa-miR-3153,
hsa-miR-2277-3p, hsa-miR-1273h-5p, hsa-miR-2682-5p, hsa-miR-887-5p, hsa-miR-6806-5p, hsa-miR-383-3p, hsa-miR-874-5p, hsa-miR-5000-3p, hsa-miR-7113-5p, hsa-miR-4768-3p, hsa-miR-509-5p, hsa-miR-6844, hsa-miR-1228-3p, hsa-miR-92a-3p, hsa-miR-331-5p, hsa-miR-4477a, hsa-miR-146b-3p, hsa-miR-5196-5p, hsa-miR-1909-3p, hsa-miR-4451, hsa-miR-7110-3p, hsa-miR-6873-3p, hsa-miR-6837-5p, hsa-miR-6780a-5p, hsa-miR-940,
hsa-miR-766-5p, hsa-miR-5680, hsa-miR-625-5p, hsa-miR-6742-3p, hsa-miR-4726-5p, hsa-miR-192-5p, hsa-miR-125a-5p, hsa-miR-4778-3p, hsa-miR-373-3p, hsa-miR-1304-3p, hsa-miR-665, hsa-miR-3160-5p, hsa-miR-6791-5p, hsa-miR-1271-5p, hsa-miR-6895-3p, hsa-miR-4500, hsa-miR-6747-3p, hsa-miR-518a-5p, hsa-miR-6895-5p, hsa-miR-490-5p, hsa-miR-4793-3p, hsa-miR-4685-5p, hsa-miR-6808-5p, hsa-miR-4728-5p, hsa-miR-6785-5p,
hsa-miR-6797-5p, hsa-miR-548ah-3p, hsa-miR-6722-3p, hsa-miR-4659a-3p, hsa-miR-124-3p, hsa-miR-1292-3p, hsa-miR-6504-3p, hsa-miR-4640-5p, hsa-miR-548aj-5p, hsa-miR-5688, hsa-miR-6833-3p, hsa-miR-519c-3p, hsa-miR-519e-3p, hsa-miR-1249-5p, hsa-miR-519d-3p, hsa-miR-548x-5p, hsa-miR-221-5p, hsa-miR-106a-5p, hsa-miR-149-3p, hsa-miR-7850-5p, hsa-miR-4516, hsa-miR-3150b-3p, hsa-miR-6817-3p, hsa-miR-519a-3p, hsa-miR-1265,
hsa-miR-4270, hsa-miR-302b-3p, hsa-miR-4434, hsa-miR-106b-5p, hsa-miR-4723-5p, hsa-miR-7152-3p, hsa-miR-4663, hsa-miR-3202, hsa-miR-302c-3p, hsa-miR-4797-5p, hsa-miR-6509-5p, hsa-miR-510-3p, hsa-miR-193b-5p, hsa-miR-135b-3p, hsa-miR-558, hsa-miR-519d-5p, hsa-miR-6715b-5p, hsa-miR-1277-5p, hsa-miR-363-5p, hsa-miR-648, hsa-miR-1262, hsa-miR-4726-3p, hsa-let-7i-5p, hsa-miR-30c-2-3p, hsa-miR-6513-5p,
hsa-miR-942-5p, hsa-miR-4738-3p, hsa-miR-1910-3p, hsa-miR-125a-3p, hsa-miR-526b-3p, hsa-miR-4308, hsa-miR-548au-3p, hsa-miR-6875-5p, hsa-miR-4735-5p, hsa-miR-3150b-5p, hsa-miR-9-5p, hsa-miR-501-5p, hsa-miR-6165, hsa-miR-6729-5p, hsa-miR-1827, hsa-miR-196a-5p, hsa-miR-6132, hsa-miR-6831-5p, hsa-miR-3619-3p, hsa-miR-4739, hsa-miR-6088, hsa-let-7g-3p, hsa-miR-576-3p, hsa-miR-509-3-5p, hsa-miR-149-5p,
hsa-miR-1307-3p, hsa-miR-548aq-3p, hsa-miR-6880-5p, hsa-miR-4529-5p, hsa-miR-6799-5p, hsa-miR-5190, hsa-miR-6730-5p, hsa-miR-519b-3p, hsa-miR-4638-5p, hsa-miR-520e-3p, hsa-miR-6770-5p, hsa-miR-619-5p, hsa-miR-215-5p, hsa-miR-3689b-3p, hsa-miR-605-5p, hsa-miR-449a, hsa-miR-4478, hsa-let-7g-5p, hsa-miR-18a-5p, hsa-miR-136-5p, hsa-miR-7111-5p, hsa-miR-302a-3p, hsa-miR-6856-5p, hsa-miR-630, hsa-miR-6890-3p,
hsa-miR-6807-5p, hsa-miR-20a-5p, hsa-miR-503-5p, hsa-miR-3916, hsa-miR-98-5p, hsa-miR-20b-5p, hsa-miR-25-3p, hsa-miR-4775, hsa-miR-30a-5p, hsa-miR-181c-5p, hsa-miR-548am-3p, hsa-miR-454-5p, hsa-miR-6821-3p, hsa-miR-652-3p, hsa-miR-6825-5p, hsa-miR-4678, hsa-miR-6859-5p, hsa-miR-371b-3p, hsa-miR-6754-5p, hsa-miR-6511a-5p, hsa-miR-593-3p, hsa-miR-335-3p, hsa-miR-122b-5p, hsa-miR-7151-3p, hsa-miR-195-5p,
hsa-miR-508-5p, hsa-miR-5093, hsa-miR-4649-5p, hsa-miR-4753-3p, hsa-miR-1277-3p, hsa-miR-130b-5p, hsa-miR-1199-5p, hsa-miR-4708-5p, hsa-miR-939-3p, hsa-miR-7847-3p, hsa-miR-4742-5p, hsa-miR-451a, hsa-miR-27b-3p, hsa-miR-6731-5p, hsa-miR-6884-5p, hsa-miR-1537-3p, hsa-miR-4722-5p, hsa-miR-4798-3p, hsa-miR-4793-5p, hsa-miR-4269, hsa-miR-552-5p, hsa-miR-4458, hsa-miR-6849-3p, hsa-miR-30c-1-3p, hsa-miR-3688-3p,
hsa-miR-4418, hsa-miR-6795-5p, hsa-miR-5011-5p, hsa-miR-548ae-3p, hsa-miR-7106-5p, hsa-miR-8485, hsa-miR-182-5p, hsa-miR-5197-5p, hsa-miR-661, hsa-miR-24-3p, hsa-miR-1321, hsa-miR-181a-5p, hsa-miR-6779-5p, hsa-miR-3927-3p, hsa-miR-6506-5p, hsa-miR-744-5p, hsa-miR-6079, hsa-miR-519e-5p, hsa-miR-5695, hsa-miR-7977, hsa-miR-142-3p, hsa-miR-34a-5p, hsa-miR-3179, hsa-miR-2052, hsa-miR-6512-3p,
hsa-miR-5681a, hsa-miR-6798-5p, hsa-miR-582-5p, hsa-miR-203a-3p, hsa-miR-4784, hsa-miR-6818-3p, hsa-miR-4770, hsa-miR-6776-5p, hsa-miR-515-5p, hsa-miR-3667-5p, hsa-miR-590-3p, hsa-miR-3150a-5p, hsa-miR-34b-3p, hsa-miR-6809-3p, hsa-miR-33b-3p, hsa-miR-96-5p, hsa-miR-6887-5p, hsa-miR-21-5p, hsa-miR-4731-5p, hsa-miR-6836-5p, hsa-miR-3689c, hsa-miR-3122, hsa-miR-146a-5p, hsa-miR-4487, hsa-miR-4756-5p,
hsa-miR-4514, hsa-miR-371a-3p, hsa-miR-542-3p, hsa-miR-424-3p, hsa-miR-548at-5p, hsa-miR-3126-5p, hsa-miR-1-3p, hsa-miR-6788-5p, hsa-miR-148b-3p, hsa-let-7e-5p, hsa-miR-653-5p, hsa-miR-570-3p, hsa-miR-372-3p, hsa-miR-4438, hsa-miR-6893-5p, hsa-miR-100-5p, hsa-miR-181b-5p, hsa-miR-143-3p, hsa-miR-6751-3p, hsa-miR-6832-5p, hsa-let-7c-3p, hsa-miR-128-3p, hsa-miR-4695-3p, hsa-miR-199a-3p, hsa-miR-190a-3p,
hsa-miR-221-3p, hsa-miR-214-3p, hsa-miR-520a-3p, hsa-miR-548j-3p, hsa-miR-4692, hsa-miR-520g-3p, hsa-miR-485-5p, hsa-miR-6794-5p, hsa-miR-488-3p, hsa-miR-6727-3p, hsa-miR-6851-5p, hsa-miR-548at-3p, hsa-miR-2278, hsa-miR-5089-5p, hsa-miR-520h, hsa-miR-1915-3p, hsa-miR-3160-3p, hsa-miR-4252, hsa-miR-7845-5p, hsa-miR-520d-3p, hsa-miR-4330, hsa-miR-520b-3p, hsa-miR-4292, hsa-miR-6736-5p, hsa-miR-200b-3p,
hsa-miR-184, hsa-miR-19a-3p, hsa-miR-766-3p, hsa-miR-206, hsa-miR-155-5p, hsa-miR-34b-5p, hsa-miR-219a-1-3p, hsa-miR-365a-3p, hsa-miR-6760-5p, hsa-miR-4441, hsa-miR-5589-5p, hsa-miR-4659b-3p, hsa-miR-449b-5p, hsa-miR-6515-3p, hsa-miR-7703, hsa-miR-4436a, hsa-miR-5582-3p, hsa-miR-4671-3p, hsa-miR-4486, hsa-miR-4716-3p, hsa-miR-126-5p, hsa-miR-1468-3p, hsa-miR-512-3p, hsa-miR-4722-3p, hsa-miR-450a-1-3p,
hsa-miR-6790-3p, hsa-miR-6741-3p, hsa-miR-548aj-3p, hsa-miR-29b-3p, hsa-miR-3976, hsa-miR-4284, hsa-miR-17-5p, hsa-miR-2681-3p, hsa-miR-5703, hsa-miR-4747-5p, hsa-miR-30b-3p, hsa-miR-548ay-3p, hsa-miR-5189-3p, hsa-miR-548g-5p, hsa-miR-6720-5p, hsa-miR-515-3p, hsa-miR-335-5p, hsa-miR-548ao-3p, hsa-miR-6840-3p, hsa-miR-3175, hsa-miR-548f-5p, hsa-miR-3125, hsa-let-7b-5p, hsa-miR-4701-3p, hsa-miR-4711-3p,
hsa-miR-34c-5p, hsa-miR-4795-3p, hsa-miR-107, hsa-miR-23a-3p, hsa-miR-935, hsa-miR-6508-3p, hsa-miR-181d-5p, hsa-miR-302d-3p, hsa-miR-6077, hsa-miR-5010-3p, hsa-miR-449c-5p, hsa-miR-4764-5p, hsa-miR-6745, hsa-miR-223-3p, hsa-miR-4533, hsa-miR-26b-5p, hsa-let-7d-5p, hsa-miR-6733-5p, hsa-miR-202-3p, hsa-miR-6883-5p, hsa-miR-146b-5p, hsa-miR-26a-5p, hsa-miR-4789-3p, hsa-miR-1236-3p, hsa-miR-495-3p,
hsa-miR-6758-5p, hsa-miR-93-5p, hsa-miR-8085, hsa-miR-520c-3p, hsa-miR-6789-3p
